Relations of Homo sapiens POLDIP2 in curated interaction databases, through Pathway Commons

POLDIP2 interacts with AAR2 (BioGRID) [PMID 28515276]; AARS2 (BioGRID) [PMID 34079125]; ACAD9 (BioGRID) [PMID 32877691]; ACO2 (BioGRID) [PMID 31536960]; AGTRAP (IntAct/BioGRID) [PMID 32296183]; AHCY (IntAct) [PMID 28877994]; AIFM1 (IntAct/BioGRID) [PMID 29568061]; ALAS1 (IntAct/BioGRID) [PMID 21516116, 25416956]; APP (BioGRID) [PMID 21832049]; ASCC2 (IntAct/BioGRID/HPRD) [PMID 16169070]; ATP5F1A (BioGRID) [PMID 27499296]; AUH (BioGRID) [PMID 32877691]; AURKAIP1 (IntAct/BioGRID) [PMID 29568061]; AURKB (BioGRID) [PMID 31586073]; BHLHA15 (BioGRID) [PMID 33961781]; BIRC3 (BioGRID) [PMID 30948266]; BRD4 (IntAct) [PMID 22761572]; C15orf48 (BioGRID) [PMID 27499296]; C1QBP (IntAct/BioGRID) [PMID 28565870, 32877691]; CA6 (BioGRID) [PMID 33961781]; CANX (IntAct/BioGRID) [PMID 29568061]; CCDC90B (BioGRID) [PMID 32877691]; CFTR (IntAct) [PMID 36012204]; CHCHD1 (BioGRID) [PMID 32877691]; CHCHD10 (BioGRID) [PMID 27499296].
POLDIP2 interacts with CHCHD2 (IntAct/BioGRID) [PMID 27499296, 32296183, 33961781]; CISD3 (BioGRID) [PMID 27499296]; CIT (BioGRID) [PMID 31586073]; CLPP (IntAct/BioGRID) [PMID 26058080, 32628020]; CLPX (BioGRID) [PMID 28561026]; CMPK1 (BioGRID) [PMID 31536960]; COQ10B (BioGRID) [PMID 27499296]; COQ4 (BioGRID) [PMID 27499296]; COQ5 (BioGRID) [PMID 27499296]; COQ6 (BioGRID) [PMID 27499296]; COQ7 (BioGRID) [PMID 27499296]; COQ8A (BioGRID) [PMID 27499296]; COQ8B (BioGRID) [PMID 27499296]; COQ9 (BioGRID) [PMID 27499296]; COX8A (BioGRID) [PMID 34079125]; CPE (IntAct/BioGRID/HPRD) [PMID 16169070]; CS (BioGRID) [PMID 32877691, 34079125]; CTTN (IntAct) [PMID 28877994]; CUL3 (IntAct/BioGRID) [PMID 21145461, 35563538]; DHRS3 (BioGRID) [PMID 33961781]; DHRS4 (BioGRID) [PMID 27499296]; DNAAF6 (IntAct/BioGRID) [PMID 32296183]; DNAJA3 (BioGRID) [PMID 33957083]; DNAJB1 (BioGRID) [PMID 35831314]; DNAJC10 (BioGRID) [PMID 33957083].
POLDIP2 interacts with DNAJC30 (BioGRID) [PMID 33957083]; DSCAM (IntAct) [PMID 35914814]; EFTUD2 (BioGRID) [PMID 28515276]; EGFR (BioGRID) [PMID 24797263]; EPHA4 (BioGRID) [PMID 35831314]; ESR1 (BioGRID) [PMID 23403292]; ESR2 (IntAct/BioGRID) [PMID 25604459, 29509190]; EXD2 (BioGRID) [PMID 32877691]; EZH2 (BioGRID) [PMID 27634302]; FAHD2A (BioGRID) [PMID 31536960]; FAM136A (BioGRID) [PMID 27499296]; FASTKD3 (IntAct) [PMID 20869947]; FASTKD5 (BioGRID) [PMID 32877691]; FBL (IntAct/BioGRID) [PMID 29568061]; FBXO7 (BioGRID) [PMID 27503909]; FGFR2 (IntAct/BioGRID) [PMID 35384245]; FHIP2B (IntAct) [PMID 34882091]; FMC1 (BioGRID) [PMID 27499296]; G3BP1 (IntAct) [PMID 34901782]; GALNS (BioGRID) [PMID 33961781]; GATD3 (BioGRID) [PMID 31536960, 32877691]; GFM1 (BioGRID) [PMID 32877691]; GFM2 (BioGRID) [PMID 32877691]; GNLY (BioGRID) [PMID 33961781]; GRHPR (BioGRID) [PMID 31536960].
POLDIP2 interacts with GRSF1 (BioGRID) [PMID 29395067, 32877691]; GSK3B (BioGRID) [PMID 30711629]; GSTP1 (BioGRID) [PMID 31536960]; H3C1 (IntAct/BioGRID) [PMID 29568061]; H3C10 (IntAct/BioGRID) [PMID 29568061]; H3C11 (IntAct/BioGRID) [PMID 29568061]; H3C12 (IntAct/BioGRID) [PMID 29568061]; H3C2 (IntAct/BioGRID) [PMID 29568061]; H3C3 (IntAct/BioGRID) [PMID 29568061]; H3C4 (IntAct/BioGRID) [PMID 29568061]; H3C6 (IntAct/BioGRID) [PMID 29568061]; H3C7 (IntAct/BioGRID) [PMID 29568061]; H3C8 (IntAct/BioGRID) [PMID 29568061]; HDAC6 (IntAct/BioGRID) [PMID 21900206]; HDHD3 (BioGRID) [PMID 31536960]; HDHD5 (BioGRID) [PMID 27499296]; HINT2 (BioGRID) [PMID 31536960, 32877691]; HSCB (BioGRID) [PMID 33957083]; HSPD1 (IntAct/BioGRID) [PMID 29568061]; HTRA2 (IntAct/BioGRID) [PMID 31536960, 31617661]; IDS (BioGRID) [PMID 33961781]; IMMP1L (IntAct/BioGRID) [PMID 31617661]; IMMP2L (IntAct/BioGRID) [PMID 31617661]; JUN (IntAct) [PMID 25609649]; KIF14 (BioGRID) [PMID 31586073].
POLDIP2 interacts with KIF23 (BioGRID) [PMID 31586073]; LACTB (BioGRID) [PMID 27499296]; LAD1 (BioGRID) [PMID 35831314]; LHX1 (IntAct/BioGRID) [PMID 35140242]; LONP1 (BioGRID) [PMID 32877691]; LRPPRC (BioGRID) [PMID 32877691]; LSM14B (BioGRID) [PMID 35271311]; LYRM2 (BioGRID) [PMID 27499296]; MAD2L2 (BioGRID) [PMID 20554254]; MBTD1 (IntAct/BioGRID) [PMID 24981860]; MCM2 (BioGRID) [PMID 25963833]; MCUR1 (BioGRID) [PMID 32877691]; MDH2 (BioGRID) [PMID 32877691]; MED23 (IntAct/BioGRID) [PMID 25281560]; MEPCE (BioGRID) [PMID 29845934]; METTL15 (BioGRID) [PMID 32877691]; METTL17 (BioGRID) [PMID 32877691]; MGST3 (IntAct) [PMID 29568061]; MOV10 (BioGRID) [PMID 22658674]; MPST (BioGRID) [PMID 31536960]; MRM1 (BioGRID) [PMID 29568061]; MRM2 (BioGRID) [PMID 33961781]; MRPL11 (BioGRID) [PMID 32877691]; MRPL58 (IntAct/BioGRID) [PMID 20186120, 32877691]; MRPS12 (BioGRID) [PMID 32877691].
POLDIP2 interacts with MRPS26 (BioGRID) [PMID 32877691]; MRRF (BioGRID) [PMID 32877691]; MTERF3 (BioGRID) [PMID 32877691]; MTG1 (BioGRID) [PMID 32877691]; MTG2 (BioGRID) [PMID 32877691]; MTHFD1 (BioGRID) [PMID 31536960]; MTIF2 (BioGRID) [PMID 32877691]; MTMR4 (BioGRID) [PMID 27432908]; MTNAP1 (BioGRID) [PMID 32877691]; MTRES1 (BioGRID) [PMID 27499296, 32877691]; MTRF1 (BioGRID) [PMID 32877691]; MTRF1L (BioGRID) [PMID 32877691]; MTRFR (BioGRID) [PMID 32877691]; MTUS2 (IntAct/BioGRID) [PMID 25416956]; NAPA (IntAct) [PMID 28877994]; NAPG (IntAct) [PMID 28877994]; NDUFA4 (BioGRID) [PMID 27499296]; NDUFAF4 (BioGRID) [PMID 27499296]; NDUFAF8 (BioGRID) [PMID 27499296]; NDUFS3 (BioGRID) [PMID 27499296]; NENF (BioGRID) [PMID 31536960]; NFATC2 (BioGRID) [PMID 27637333]; NGRN (BioGRID) [PMID 32877691]; NHLH1 (IntAct/BioGRID) [PMID 35140242]; NIT1 (BioGRID) [PMID 27499296].
POLDIP2 interacts with NKX2-5 (IntAct/BioGRID) [PMID 35140242]; NME4 (BioGRID) [PMID 27499296]; NMRAL1 (BioGRID) [PMID 31796584]; NT5DC2 (BioGRID) [PMID 28561026]; NXF1 (BioGRID) [PMID 22658674]; OCIAD1 (BioGRID) [PMID 27499296]; OTC (BioGRID) [PMID 32877691]; OVOL2 (BioGRID) [PMID 35896951]; PAK5 (BioGRID) [PMID 27499296]; PARK7 (BioGRID) [PMID 31536960]; PARL (IntAct/BioGRID) [PMID 31617661]; PCNA (BIND/BioGRID/HPRD) [PMID 12522211]; PDHA1 (BioGRID) [PMID 34079125]; PDK1 (IntAct/BioGRID) [PMID 29568061]; PDPK1 (IntAct/BioGRID) [PMID 21900206]; PHGDH (IntAct) [PMID 28877994]; PIH1D1 (BioGRID) [PMID 28515276]; PLEKHA4 (BioGRID) [PMID 31091453]; PLEKHA7 (IntAct) [PMID 28877994]; PMPCA (BioGRID) [PMID 32877691]; PMPCB (BioGRID) [PMID 32877691]; POLD2 (BIND/HPRD) [PMID 12522211]; POLN (BioGRID) [PMID 20554254]; PPP2R1A (BioGRID) [PMID 23443559]; PRPF8 (BioGRID) [PMID 28515276].
POLDIP2 interacts with PTEN (BioGRID) [PMID 26561776, 31685992]; PTP4A1 (BioGRID) [PMID 27432908]; PTPDC1 (BioGRID) [PMID 27432908]; PTPMT1 (BioGRID) [PMID 27499296]; RC3H2 (BioGRID) [PMID 30209976]; REV1 (BioGRID) [PMID 20554254]; RHOG (BioGRID) [PMID 31871319]; RMND1 (BioGRID) [PMID 32877691]; RNF8 (BioGRID) [PMID 35831895]; RPN1 (IntAct) [PMID 28877994]; RPRD1B (IntAct) [PMID 28877994]; RPSA (IntAct) [PMID 28877994]; RRBP1 (IntAct) [PMID 28877994]; RSPRY1 (IntAct) [PMID 28877994]; SAFB (IntAct) [PMID 28877994]; SDC4 (IntAct) [PMID 28877994]; SEC13 (IntAct) [PMID 28877994]; SEC23A (IntAct) [PMID 28877994]; SEC23B (IntAct) [PMID 28877994]; SEC24C (IntAct) [PMID 28877994]; SEH1L (IntAct) [PMID 28877994]; SELENBP1 (IntAct/BioGRID/HPRD) [PMID 16169070]; SEMA7A (IntAct) [PMID 28877994]; SEPHS1 (IntAct) [PMID 28877994]; SEPTIN2 (IntAct) [PMID 28877994].
POLDIP2 interacts with SEPTIN7 (IntAct) [PMID 28877994]; SERPINH1 (IntAct) [PMID 28877994]; SET (IntAct) [PMID 28877994]; SETD1A (IntAct) [PMID 28877994]; SF1 (IntAct) [PMID 28877994]; SFPQ (IntAct) [PMID 28877994]; SGF29 (IntAct) [PMID 28877994]; SGTA (IntAct) [PMID 28877994]; SH3GL1 (IntAct) [PMID 28877994]; SH3KBP1 (IntAct) [PMID 28877994]; SHKBP1 (IntAct) [PMID 28877994]; SHMT2 (BioGRID) [PMID 22658674]; SIPA1L3 (IntAct) [PMID 28877994]; SLBP (IntAct) [PMID 28877994]; SMN1 (IntAct) [PMID 28877994]; SMN2 (IntAct) [PMID 28877994]; SMTN (IntAct) [PMID 28877994]; SNRNP70 (IntAct) [PMID 28877994]; SNW1 (IntAct) [PMID 28877994]; SNX9 (IntAct) [PMID 28877994]; SORBS1 (IntAct) [PMID 28877994]; SORBS2 (IntAct) [PMID 28877994]; SOX2 (IntAct/BioGRID) [PMID 35140242]; SOX4 (IntAct/BioGRID) [PMID 35140242]; SPATA20 (BioGRID) [PMID 27499296].
POLDIP2 interacts with SPINT1 (IntAct) [PMID 28877994]; SPR (BioGRID) [PMID 31536960]; SPTAN1 (IntAct) [PMID 28877994]; SPTBN1 (IntAct) [PMID 28877994]; SQSTM1 (IntAct) [PMID 28877994]; SRC (IntAct) [PMID 28877994]; SRRM2 (IntAct) [PMID 28877994]; SRRT (IntAct) [PMID 28877994]; SSBP1 (BioGRID) [PMID 32877691]; SSR1 (IntAct) [PMID 28877994]; STK32B (IntAct/BioGRID) [PMID 32707033]; STOML2 (IntAct) [PMID 28877994]; STON2 (IntAct) [PMID 28877994]; SUGCT (BioGRID) [PMID 27499296]; SUZ12 (BioGRID) [PMID 27634302]; TAB1 (IntAct/BioGRID) [PMID 21900206]; TACO1 (BioGRID) [PMID 32877691]; TAGLN (IntAct) [PMID 32774160]; TBRG4 (BioGRID) [PMID 32877691]; TEFM (BioGRID) [PMID 32877691]; TFAM (BioGRID) [PMID 32877691]; TLX2 (IntAct/BioGRID) [PMID 35140242]; TNS2 (BioGRID) [PMID 27432908]; TP53 (BioGRID) [PMID 23443559]; TRAP1 (BioGRID) [PMID 34079125].
POLDIP2 interacts with TRIM66 (BioGRID) [PMID 31753913]; TRIM67 (BioGRID) [PMID 36215168]; TRMT61B (IntAct/BioGRID) [PMID 29568061]; TRUB2 (BioGRID) [PMID 27499296, 32877691]; TSC22D1 (IntAct) [PMID 17353931]; TSFM (BioGRID) [PMID 32877691]; TUFM (BioGRID) [PMID 32877691]; UCHL1 (BioGRID) [PMID 31536960]; VWA8 (BioGRID) [PMID 32877691]; XPNPEP3 (BioGRID) [PMID 27499296]; ZMYM2 (BioGRID) [PMID 32891193]; ZNF524 (BioGRID) [PMID 33961781]; ZNHIT2 (BioGRID) [PMID 28561026]; ZRANB1 (BioGRID) [PMID 35944360].